GO term: spermine metabolic process
Species: Mus musculus
Database: Gene Ontology annotations
Description: The chemical reactions and pathways involving spermine, a polybasic amine found in human sperm, in ribosomes and in some viruses, which is involved in nucleic acid packaging. Synthesis is regulated by ornithine decarboxylase which plays a key role in control of DNA replication.
Identifier: GO:0008215
Synonyms: spermine metabolism
Parent terms: is a polyamine metabolic process
Child terms with annotated genes: spermine biosynthetic process (5); spermine catabolic process (3)
Aspect: biological process
Evidence codes: IEA electronic annotation; IMP mutant phenotype; ISA sequence alignment

Genes annotated directly (3):
- Sat2 (spermidine/spermine N1-acetyl transferase 2): acts upstream of or within, ISA PMID:12803540
- Paox (polyamine oxidase (exo-N4-amino)): involved in, IEA
- Sms (spermine synthase): acts upstream of or within, IMP PMID:9467015

Further genes annotated to more specific terms (6):
Amd1, Amd2, Odc1, Sat1, Smox, Srm
